Set: Uterine Carcinosarcoma
Species: Homo sapiens
Database: Enrichr library DisGeNET
Set type: genes associated with a disease
Resource: https://www.disgenet.org

Genes (24):
PPP2R1A, TGFB1, SOX4, TP53, POLE, PIK3R1, NES, PTEN, HRAS, ERBB2, XRCC2, VEGFA, PIK3CA, DICER1, FGFR2, EGFR, FLOT2, ERBB3, SNAI2, SOX9, U2AF1, SMAD2, PROM1, FBXW7
